notochord development
Rattus norvegicus, Gene Ontology annotations

The process whose specific outcome is the progression of the notochord over time, from its formation to the mature structure. The notochord is a mesoderm-derived structure located ventral of the developing nerve cord. In vertebrates, the notochord serves as a core around which other mesodermal cells form the vertebrae. In the most primitive chordates, which lack vertebrae, the notochord persists as a substitute for a vertebral column.

Identifier: GO:0030903
Parent terms: is a embryonic organ development
Child terms with annotated genes: notochord morphogenesis (12); notochord cell differentiation (1)
Aspect: biological process
Evidence codes: IEA electronic annotation; ISO sequence orthology

Genes annotated directly (4):
- Cobl (cordon-bleu WH2 repeat protein): involved in, ISO
- Col2a1 (collagen type II alpha 1 chain): involved in, ISO
- Id3 (inhibitor of DNA binding 3): involved in, ISO
- Sox9 (SRY-box transcription factor 9): involved in, IEA; ISO

Genes annotated directly: acts upstream of or within, ISO (8):
Gdf3, Nckap1, Noto, Stil, Tbxt, Tead1, Tead2, Yap1

Further genes annotated to more specific terms (10):
- Crb2 (crumbs cell polarity complex component 2)
- Efna1 (ephrin A1)
- Epha2 (Eph receptor A2)
- Gli1 (GLI family zinc finger 1)
- Gli2 (GLI family zinc finger 2)
- Kdm6a (lysine demethylase 6A)
- Nog (noggin)
- Ppp1r35 (protein phosphatase 1, regulatory subunit 35)
- Wnt11 (Wnt family member 11)
- Wnt5a (Wnt family member 5A)
